# Translation factors (TLNF)

Organism: Drosophila melanogaster
Source: FlyBase gene groups

Cytoplasmic translation factors (TLNF-C) (55):
- eIF4B (eukaryotic translation initiation factor 4B)
- eIF4E1 (eukaryotic translation initiation factor 4E1)
- eIF2beta (eukaryotic translation initiation factor 2 subunit beta)
- eEF1delta (eukaryotic translation elongation factor 1 delta)
- eIF3m (eukaryotic translation initiation factor 3 subunit m)
- eIF4A (eukaryotic translation initiation factor 4A)
- eIF3d2 (eukaryotic translation initiation factor 3 subunit d2)
- eIF2Balpha (eukaryotic translation initiation factor 2B subunit alpha)
- eIF5 (eukaryotic translation initiation factor 5)
- eIF3d1 (eukaryotic translation initiation factor 3 subunit d1)
- eIF1A (eukaryotic translation initiation factor 1A)
- eIF4E6 (eukaryotic translation initiation factor 4E6)
- eIF4H1 (eukaryotic translation initiation factor 4H1)
- eIF4EHP (eukaryotic translation initiation factor 4E homologous protein)
- eIF2alpha (eukaryotic translation initiation factor 2 subunit alpha)
- eRF1 (eukaryotic translation release factor 1)
- eIF3l (eukaryotic translation initiation factor 3 subunit l)
- eEF5 (eukaryotic translation elongation factor 5)
- eEF1alpha2 (eukaryotic translation elongation factor 1 alpha 2)
- eIF4E3 (eukaryotic translation initiation factor 4E3)
- eIF3g1 (eukaryotic translation initiation factor 3 subunit g1)
- eEFSec (eukaryotic translation elongation factor, selenocysteine-specific)
- eIF3i (eukaryotic translation initiation factor 3 subunit i)
- eIF4H2 (eukaryotic translation initiation factor 4H2)
- eIF3k (eukaryotic translation initiation factor 3 subunit k)
- eIF4E4 (eukaryotic translation initiation factor 4E4)
- eRF3 (eukaryotic translation release factor 3)
- eIF4G1 (eukaryotic translation initiation factor 4G1)
- eIF1 (eukaryotic translation initiation factor 1)
- eIF3e (eukaryotic translation initiation factor 3 subunit e)
- eIF4G2 (eukaryotic translation initiation factor 4G2)
- MCTS1 (Malignant T cell amplified sequence 1)
- eEF1alpha1 (eukaryotic translation elongation factor 1 alpha 1)
- eEF1beta (eukaryotic translation elongation factor 1 beta)
- eEF1gamma (eukaryotic translation elongation factor 1 gamma)
- eIF3f1 (eukaryotic translation initiation factor 3 subunit f1)
- eIF3a (eukaryotic translation initiation factor 3 subunit a)
- pix (pixie)
- eIF5B (eukaryotic translation initiation factor 5B)
- eIF3f2 (eukaryotic translation initiation factor 3 subunit f2)
- eIF2Bdelta (eukaryotic translation initiation factor 2B subunit delta)
- eIF3j (eukaryotic translation initiation factor 3 subunit j)
- eIF2Bepsilon (eukaryotic translation initiation factor 2B subunit epsilon)
- eIF3b (eukaryotic translation initiation factor 3 subunit b)
- eIF2Bgamma (eukaryotic translation initiation factor 2B subunit gamma)
- DENR (Density regulated protein)
- eIF2Bbeta (eukaryotic translation initiation factor 2B subunit beta)
- eIF4E7 (eukaryotic translation initiation factor 4E7)
- eIF3h (eukaryotic translation initiation factor 3 subunit h)
- eIF3c (eukaryotic translation initiation factor 3 subunit c)
- eIF4E5 (eukaryotic translation initiation factor 4E5)
- eIF3g2 (eukaryotic translation initiation factor 3 subunit g2)
- eIF2gamma (eukaryotic translation initiation factor 2 subunit gamma)
- eEF2 (eukaryotic translation elongation factor 2)
- eIF2D (eukaryotic translation initiation factor 2D)

Mitochondrial translation factors (TLNF-M) (11):
- mEFTu2 (mitochondrial translation elongation factor Tu 2)
- mRRF2 (mitochondrial ribosome recycling factor 2)
- mEFG1 (mitochondrial translation elongation factor G 1)
- mEFTu1 (mitochondrial translation elongation factor Tu 1)
- mRRF1 (mitochondrial ribosome recycling factor 1)
- mIF3 (mitochondrial translation initiation factor 3)
- mIF2 (mitochondrial translation initiation factor 2)
- mRF1 (mitochondrial translation release factor 1)
- CG6094 (uncharacterized protein)
- mEFTs (mitochondrial translation elongation factor Ts)
- CG30100 (uncharacterized protein)

Identifier: FBgg0000567
Child terms with annotated genes: Cytoplasmic translation factors (TLNF-C) (55); Mitochondrial translation factors (TLNF-M) (11)
